negative regulation of death-inducing signaling complex assembly (GO:1903073)
Mus musculus, miEAA, GO Annotations indirect mature

microRNAs (6):
mmu-miR-3473d, mmu-miR-674-5p, mmu-miR-384-3p, mmu-miR-712-5p, mmu-miR-343, mmu-miR-3072-3p
